# autophagosome organization (GO:1905037)

Organism: Drosophila melanogaster
Source: FlyEnrichr library GO Biological Process 2018
Set type: genes annotated to a Gene Ontology biological process

Genes (31):
- Aduk (Another Drosophila Unc-51-like kinase)
- Atg1 (Autophagy-related 1)
- Atg101 (Autophagy-related 101)
- Atg12 (Autophagy-related 12)
- Atg13 (Autophagy-related 13)
- Atg14 (Autophagy-related 14)
- Atg16 (Autophagy-related 16)
- Atg17 (Autophagy-related 17)
- Atg18a (Autophagy-related 18a)
- Atg18b (Autophagy-related 18b)
- Atg2 (Autophagy-related 2)
- Atg3 (Autophagy-related 3)
- Atg4a (Autophagy-related 4a)
- Atg5 (Autophagy-related 5)
- Atg6 (Autophagy-related 6)
- Atg7 (Autophagy-related 7)
- Atg8a (Autophagy-related 8a)
- Atg8b (Autophagy-related 8b)
- Atg9 (Autophagy-related 9)
- CG11975 (uncharacterized protein)
- CG42383 (uncharacterized protein)
- TP53INP (Tumor protein p53 inducible nuclear protein)
- EMC6 (ER membrane protein complex subunit 6)
- EndoA (Endophilin A)
- l(3)76BDm (lethal (3) 76BDm)
- p47 (p47)
- Pi3K59F (Phosphatidylinositol 3-kinase 59F)
- Rab1 (Rab1)
- Rab23 (Rab23)
- Rack1 (Receptor of activated protein kinase C 1)
- SH3PX1 (SH3 and PX domain containing 1)
